Kinase: ATR (ATR checkpoint kinase)
Species: Homo sapiens
Database: KEA3, STRING.bind library
Content: physical partners from STRING

Interacting proteins (171):
WAS, RIPK4, CDC6, H2AC21, NBN, MAPKAP1, FANCB, ATM, H2BC21, FANCI, MSH6, KDR, ERCC4, TIMELESS, CCNK, H2BC12, WRN, TIPIN, MRE11, TTI1, UBE2D3, TAF12, RPS4X, BLM, RIGI,
RAD51, FAAP24, HUS1B, ITSN1, UBE2D4, H2BC1, UBE2E3, SAMD1, HELQ, XRCC6, FANCC, FANCF, KAT7, RFC4, FANCD2, FANCE, MRGBP, RPTOR, UBE2N, BARD1, H2BC13, RPS3A, TAF10, RECQL4, TDRD3,
TOPBP1, REC8, STAG3, H2BC3, WDR38, RPS3, ERCC1, RAD9B, RPL9, IGBP1, CEP164, GAK, H2AC15, BECN1, STN1, CLSPN, BHLHE40, H2AC13, RPL13, FANCA, DMAP1, STAG2, ETF1, STAG1, ATRIP,
RPL15, FAAP100, EXO1, RPA2, RNASEL, DHX58, ITSN2, BRCA1, H2BC12L, RBBP8, RAD52, SMARCAL1, RPL35A, RMI1, TOP3A, RAD21, MEAF6, RAD51D, WASL, UBE2T, FAAP20, UBA52, FANCM, RPA3, MLST8,
SUPT20H, RPS27A, UBE2E1, DNA2, H2AC11, RICTOR, H3-4, RAD50, RFC2, KAT6A, RPA1, SUPT3H, RPA4, TELO2, RFC3, RHNO1, MCPH1, H2AX, RTEL1, H2BC15, KAT6B, H2AC1, H2BC11, IFIH1, NRG3,
MEIOB, SMC1B, H2BC14, H2AC12, KAT8, H2AC16, BRIP1, RAD9A, LONRF2, KAT5, RPL18, FANCL, RPL18A, FANCG, RPS7, A1BG-AS1, FLT1, RPL23A, RPS6, SYCP2, SMC3, SYCP3, H2BC9, TADA3, H2AC17,
RMI2, HUS1, NPSR1, H2BC17, H2BC5, RPS18, RAD51B, RAD1, PIK3R4, UBE2D2, UBE2E2, SMC1A, AKT1S1, CHEK1, RPL5, SLF1, XRCC5, UBE2D1, RFC5, RAD17, CENPS
